# GO0045085 negative regulation of interleukin 2 biosynthetic process

Organism: Homo sapiens
Source: miEAA, miRWalk GO mature

microRNAs (10):
hsa-miR-31-5p, hsa-miR-29a-3p, hsa-miR-92a-3p, hsa-let-7a-5p, hsa-mir-31, hsa-miR-335-5p, hsa-miR-28-5p, hsa-miR-1301-3p, hsa-miR-421, hsa-miR-1260b
